Transcription factor: GATA5 (GATA binding protein 5)
Species: Homo sapiens
Database: ChEA3 tissue library, lung
Content: genes co-expressed with the factor in samples of this tissue

Co-expressed genes (300):
MEOX2, RSPO2, TMEM132C, APLNR, PTPRD, WNT2, COL21A1, SULT1E1, FREM1, PIEZO2, PTH1R, NAALAD2, GDF10, GFRA2, PRDM6, PRSS35, NREP, HBG2, HECTD2, STAB2, UNC5C, LIFR, ZNF300P1, NYNRIN, RASL12,
TBX4, FREM2, EMID1, ZNF711, GPC3, ADGRB3, ZNF423, PTCH1, ETV5, SMARCA5, TGFB3, RPL17P43, TCF21, ARHGAP28, ADGRL2, FAM162B, YAP1, DACH1, BMP5, COL24A1, FAT4, FBN3, CHST2, CPXM1, OCA2,
UBTD2, PEG3, ROBO2, HRC, RP11-305F5.2, PLP1, EDNRA, RP11-815I9.5, GUCY1A2, EDN3, CNTN3, RGS7BP, RPL23AP94, ROR1, PRDX2P4, RP11-707M1.1, APCDD1, NKD1, RP11-390G14.1, PLEKHH2, SLIT2, FGFR2, CDO1, TRIL, BMPER,
PLAGL1, RPS15AP16, PLPPR4, ZNF704, FAT3, RPL7P1, BMP3, LRRC4B, GAB1, CYYR1, AC092664.1, SCN7A, TLE2, COL14A1, ADH1B, ADAMTS15, LYVE1, HS2ST1, RPL7L1P1, KDR, PPP1R3C, PCDH12, RP11-325P15.1, ITGA8, COL6A6,
PABPC4L, HPSE2, ENPEP, ADGRG6, GATA6, TIA1, AC240274.1, FZD1, AXIN2, HNRNPA1, NOTUM, CFC1B, SLC25A27, A2M, SPIN1, CAPN6, NHSL1, THSD1, CACNA1G, HFM1, KRT8P51, RP11-812I20.2, RP11-316E14.2, CCDC68, ABCA8,
CTD-2015H6.2, CDC42P2, FRAS1, CD93, PRDM11, COLEC12, DCHS1, ARHGAP20, SPON1, AC006153.3, MAF, VCAN, NID1, CD34, SLC16A9, MECOM, DDX17, NFIB, CNTFR, MTCO3P31, CTD-3105H18.5, TPT1, MTCO2P23, EIF3E, DAPK1,
NDN, CCDC169-SOHLH2, OR5AK4P, STXBP6, HBG1, PHC1, RP11-158M2.6, RPL5P11, ST6GALNAC3, SEMA3E, RP11-132G19.3, CDH5, ACOX2, HEPH, LSP1P1, AC068491.3, PPIAP3, RP11-157F24.1, ZNF662, MPDZ, SGCG, OR5H6, ANKRD50, KANK4, CCDC8,
EGFL6, ATP11A, EIF3L, TOP2B, ZNF603P, ENPP2, TMEM98, FREM3, COL4A5, RPL15, ADGRL3, P2RX2, ITGA9, AC104389.2, SMTNL2, ECM2, CDH11, UBBP2, GUCY1A1, FNBP1L, ZNRF3, CSRNP3, HMGCLL1, RP11-466F5.3, ARAP3,
EPB41L2, TEAD2, MTARC2, NEK3, GPRASP2, DACT2, KL, TBX5, EXTL2, ADAMTS12, GLI1, USP51, SOX5, ADCY8, AGTR1, MDFI, RP5-1052I5.2, ENC1, IGSF10, OLFML3, KCNK3, FGFR4, EDNRB, CTNNA3, CTDSP2,
PLPPR1, ATP5MC2P4, WNT11, MTCO2P2, SULT1C4, CTXND1, AMOTL1, KCTD12, RPL23AP69, MYH10, ZEB2, FGF10, C7, PIP4K2B, PLXDC2, LAMA4, SMARCA1, KLHL3, TGFB2, ZNF532, FOXP2, HEYL, FAM166AP3, EEF1A1, HSPA12B,
COL3A1, FAM171A1, PHEX, KRT18P63, VEGFD, LAMA2, PBX2, BCL6B, KANK2, CYP2C8, COL4A1, NDNF, SLC1A2, OLFML1, SLC25A36, BCHE, POSTN, AFAP1L1, AIF1L, CYS1, TRPC6, DACT1, SAP30L, EPHA7, DPY19L4,
PIK3C2B, OGN, MFAP2, LHX6, RPL10A, THRA, MEST, GNAI1, ATP5MC1P6, ZBED3, EPC2, CASD1, SEMA6D, UBP1, OBSL1, PAFAH1B1, RP11-686D22.7, DAAM2, GJA4, LTBP4, CCBE1, ADD3, FAM13C, RPS3A, PNMA8B
